acute poststreptococcal glomerulonephritis
Homo sapiens, Harmonizome dataset DISEASES Text-mining Gene-Disease Association Evidence Scores

Set type: disease
Association: gene-disease associations from automated text-mining of biomedical literature
Measurement: association by text-mining

Genes (48):
- SKA1 (spindle and kinetochore associated complex subunit 1)
- SKA2 (spindle and kinetochore associated complex subunit 2)
- SFMBT1 (Scm like with four mbt domains 1)
- CFP (complement factor properdin)
- C3 (complement C3)
- SKA3 (spindle and kinetochore associated complex subunit 3)
- CD79A (CD79a molecule)
- PIGN (phosphatidylinositol glycan anchor biosynthesis class N)
- LEO1 (LEO1 component of Paf1/RNA polymerase II complex)
- NASP (nuclear autoantigenic sperm protein)
- GAPDH (glyceraldehyde-3-phosphate dehydrogenase)
- DPF2 (double PHD fingers 2)
- F13A1 (coagulation factor XIII A chain)
- CFHR5 (complement factor H related 5)
- PLG (plasminogen)
- CFB (complement factor B)
- PLCH2 (phospholipase C eta 2)
- C2 (complement C2)
- ALB (albumin)
- CFH (complement factor H)
- CD46 (CD46 molecule)
- ITGAX (integrin subunit alpha X)
- ARNT (aryl hydrocarbon receptor nuclear translocator)
- RAPGEF1 (Rap guanine nucleotide exchange factor 1)
- HSP90AA1 (heat shock protein 90 alpha family class A member 1)
- MNT (MAX network transcriptional repressor)
- HHAT (hedgehog acyltransferase)
- DYNLT1 (dynein light chain Tctex-type 1)
- SIK1 (salt inducible kinase 1)
- REN (renin)
- CDKN2A (cyclin dependent kinase inhibitor 2A)
- TPM1 (tropomyosin 1)
- PCNA (proliferating cell nuclear antigen)
- APEH (acylaminoacyl-peptide hydrolase)
- MBL2 (mannose binding lectin 2)
- C1R (complement C1r)
- CXCL8 (C-X-C motif chemokine ligand 8)
- FN1 (fibronectin 1)
- BPI (bactericidal permeability increasing protein)
- SPG7 (SPG7 matrix AAA peptidase subunit, paraplegin)
- CDSN (corneodesmosin)
- COX5A (cytochrome c oxidase subunit 5A)
- C1S (complement C1s)
- CCL2 (C-C motif chemokine ligand 2)
- COL4A5 (collagen type IV alpha 5 chain)
- CCR1 (C-C motif chemokine receptor 1)
- CTSG (cathepsin G)
- ICAM1 (intercellular adhesion molecule 1)
